AT1G71450 binding targets
Arabidopsis thaliana, Plant Cistrome DAP-seq (O'Malley et al. 2016)

Family: AP2EREBP
Product: Integrase-type DNA-binding superfamily protein
GEO sample: GSM1925022
Assay: DAP-seq on PCR-amplified, unmethylated leaf genomic DNA
Peaks: 3636
Target rule: peak summit from 1,000 bp upstream to 200 bp downstream of the gene start

Genes with a peak near their start (966):
2-Cys Prx B, ABCB28, ABCG31, ABCG7, ABCI20, ABI4, ABO5, ABR1, ACS8, ADR1-L2, AGF1, AGL30, AGL52, AGL75, AGL94, AGP23, AHG1, ALF4, ALMT9, AMK2, ANNAT8, AOR, AP4.3A, APC3, APE1,
APO4, APTX, ARA1, ARI2, ARI8, ARL1, ARP6, ASE3, ASHR2, ASP3, AT1G01100, AT1G01810, AT1G02575, AT1G02710, AT1G02813, AT1G04040, AT1G04140, AT1G04930, AT1G04945, AT1G04970, AT1G05675, AT1G05860, AT1G05960, AT1G06380, AT1G07270,
AT1G07840, AT1G08120, AT1G08270, AT1G08280, AT1G08315, AT1G08710, AT1G09580, AT1G09750, AT1G09820, AT1G09995, AT1G10865, AT1G10980, AT1G11230, AT1G11380, AT1G11710, AT1G11850, AT1G12855, AT1G13610, AT1G13820, AT1G14205, AT1G14686, AT1G15165, AT1G15170, AT1G15590, AT1G16850,
AT1G17150, AT1G17345, AT1G18270, AT1G18280, AT1G18415, AT1G18440, AT1G18680, AT1G18770, AT1G18773, AT1G19230, AT1G19970, AT1G19980, AT1G20132, AT1G20810, AT1G21770, AT1G22410, AT1G22810, AT1G23300, AT1G23750, AT1G24510, AT1G25300, AT1G27060, AT1G27530, AT1G27880, AT1G27890,
AT1G27990, AT1G28680, AT1G28690, AT1G30130, AT1G30800, AT1G30930, AT1G31240, AT1G32950, AT1G33170, AT1G33265, AT1G33330, AT1G34040, AT1G34630, AT1G35500, AT1G35660, AT1G36095, AT1G36150, AT1G43040, AT1G43245, AT1G44478, AT1G44770, AT1G44780, AT1G44990, AT1G47265, AT1G47310,
AT1G49015, AT1G49250, AT1G49790, AT1G50190, AT1G50380, AT1G50510, AT1G50570, AT1G51370, AT1G52325, AT1G52330, AT1G53560, AT1G53770, AT1G53780, AT1G53801, AT1G54070, AT1G55090, AT1G55365, AT1G55880, AT1G60380, AT1G60750, AT1G60760, AT1G61780, AT1G62490, AT1G62790, AT1G63580,
AT1G63850, AT1G64490, AT1G65020, AT1G65030, AT1G66235, AT1G66310, AT1G67450, AT1G68340, AT1G68380, AT1G68700, AT1G69460, AT1G69470, AT1G69890, AT1G71490, AT1G71695, AT1G72720, AT1G72810, AT1G73550, AT1G73700, AT1G73750, AT1G73875, AT1G74050, AT1G74060, AT1G74370, AT1G74730,
AT1G74929, AT1G75200, AT1G75210, AT1G75590, AT1G76110, AT1G77170, AT1G77280, AT1G77420, AT1G77550, AT1G77570, AT1G77940, AT1G78280, AT1G78620, AT1G79290, AT1G79300, AT1G79600, AT1G80060, AT1G80130, AT2G01010, AT2G01020, AT2G01021, AT2G01023, AT2G01060, AT2G01300, AT2G01422,
AT2G01480, AT2G01580, AT2G02835, AT2G02840, AT2G03250, AT2G05645, AT2G05752, AT2G05755, AT2G07687, AT2G08986, AT2G11623, AT2G13440, AT2G14288, AT2G14289, AT2G15695, AT2G16230, AT2G16240, AT2G16586, AT2G19572, AT2G19630, AT2G20870, AT2G21045, AT2G21237, AT2G21290, AT2G21690,
AT2G21700, AT2G21820, AT2G21830, AT2G21960, AT2G22088, AT2G23110, AT2G23672, AT2G24513, AT2G25010, AT2G25260, AT2G25460, AT2G25697, AT2G25720, AT2G25964, AT2G26511, AT2G27090, AT2G27480, AT2G28010, AT2G29500, AT2G29510, AT2G29520, AT2G32340, AT2G32350, AT2G32415, AT2G33550,
AT2G33655, AT2G33705, AT2G33780, AT2G33845, AT2G34310, AT2G34580, AT2G34585, AT2G35540, AT2G36026, AT2G36090, AT2G36570, AT2G36885, AT2G37140, AT2G37585, AT2G37820, AT2G37870, AT2G38365, AT2G38690, AT2G39415, AT2G39600, AT2G40233, AT2G40290, AT2G41178, AT2G41225, AT2G41231,
AT2G41760, AT2G41930, AT2G42450, AT2G42910, AT2G43550, AT2G44175, AT2G44400, AT2G44630, AT2G44640, AT2G44730, AT2G44735, AT2G45030, AT2G45161, AT2G45340, AT2G45620, AT2G45860, AT2G46200, AT2G46290, AT2G46630, AT2G46915, AT2G47360, AT2G47830, AT2G47844, AT2G48075, AT3G01340,
AT3G01430, AT3G01620, AT3G01630, AT3G01705, AT3G01760, AT3G01850, AT3G01860, AT3G02650, AT3G02710, AT3G03280, AT3G03610, AT3G03890, AT3G03920, AT3G04525, AT3G04650, AT3G05755, AT3G05760, AT3G06142, AT3G06170, AT3G06890, AT3G07115, AT3G07250, AT3G07850, AT3G07860, AT3G08630,
AT3G08790, AT3G09060, AT3G09310, AT3G10180, AT3G11405, AT3G11560, AT3G11640, AT3G11890, AT3G12460, AT3G12545, AT3G14320, AT3G14910, AT3G15251, AT3G15280, AT3G15290, AT3G15780, AT3G15830, AT3G16580, AT3G16990, AT3G17130, AT3G17450, AT3G17770, AT3G17780, AT3G18190, AT3G18535,
AT3G19520, AT3G19630, AT3G19880, AT3G21140, AT3G21215, AT3G21755, AT3G22180, AT3G23460, AT3G23840, AT3G23860, AT3G24600, AT3G25011, AT3G25013, AT3G25577, AT3G25580, AT3G25840, AT3G25855, AT3G26470, AT3G27180, AT3G28200, AT3G28695, AT3G28700, AT3G28950, AT3G29060, AT3G29075,
AT3G30200, AT3G30845, AT3G41761, AT3G41762, AT3G41768, AT3G41979, AT3G42148, AT3G42150, AT3G42660, AT3G43432, AT3G44150, AT3G44400, AT3G44704, AT3G45740, AT3G45940, AT3G46050, AT3G47800, AT3G48020, AT3G48115, AT3G48550, AT3G48800, AT3G48810, AT3G49830, AT3G49990, AT3G50230,
AT3G50650, AT3G50651, AT3G50685, AT3G50790, AT3G54130, AT3G54625, AT3G55680, AT3G56020, AT3G57570, AT3G57980, AT3G58110, AT3G58630, AT3G58676, AT3G59068, AT3G60780, AT3G60897, AT3G61540, AT3G61571, AT3G63400, AT4G00005, AT4G00040, AT4G00090, AT4G00165, AT4G00342, AT4G01870,
AT4G02760, AT4G02950, AT4G03480, AT4G03610, AT4G04760, AT4G05091, AT4G05260, AT4G05497, AT4G08593, AT4G08760, AT4G08867, AT4G09530, AT4G09647, AT4G09649, AT4G10030, AT4G10500, AT4G10730, AT4G10740, AT4G10750, AT4G10815, AT4G10940, AT4G11190, AT4G11270, AT4G11655, AT4G13170,
AT4G13270, AT4G14000, AT4G14100, AT4G14695, AT4G14805, AT4G14840, AT4G16140, AT4G16630, AT4G17260, AT4G17920, AT4G17930, AT4G19390, AT4G19890, AT4G19900, AT4G20290, AT4G21140, AT4G21720, AT4G22240, AT4G22530, AT4G22630, AT4G23030, AT4G23420, AT4G24130, AT4G24805, AT4G25020,
AT4G26005, AT4G27270, AT4G27652, AT4G28550, AT4G28670, AT4G28920, AT4G29070, AT4G29120, AT4G30880, AT4G31010, AT4G33100, AT4G33355, AT4G33500, AT4G33560, AT4G34090, AT4G34215, AT4G34265, AT4G34310, AT4G34540, AT4G35025, AT4G35030, AT4G35725, AT4G35730, AT4G36510, AT4G36600,
AT4G36808, AT4G37280, AT4G38140, AT4G38401, AT4G38405, AT4G38410, AT4G38560, AT4G38780, AT4G38790, AT4G38820, AT4G39345, AT4G39952, AT5G01175, AT5G01880, AT5G01881, AT5G02060, AT5G02430, AT5G02570, AT5G02960, AT5G03750, AT5G03944, AT5G04000, AT5G04710, AT5G05550, AT5G05790,
AT5G06010, AT5G06043, AT5G06280, AT5G06330, AT5G06750, AT5G06755, AT5G06810, AT5G09445, AT5G10010, AT5G10340, AT5G10920, AT5G11640, AT5G11810, AT5G11880, AT5G11930, AT5G11980, AT5G11990, AT5G12100, AT5G14011, AT5G14590, AT5G14600, AT5G14860, AT5G14990, AT5G16210, AT5G16220,
AT5G17040, AT5G17070, AT5G17570, AT5G18630, AT5G19030, AT5G19060, AT5G19740, AT5G19850, AT5G20580, AT5G20670, AT5G20740, AT5G21125, AT5G22320, AT5G22490, AT5G22970, AT5G23250, AT5G23470, AT5G24340, AT5G24500, AT5G24760, AT5G25210, AT5G25230, AT5G25260, AT5G25625, AT5G26830,
AT5G27370, AT5G27390, AT5G27400, AT5G27410, AT5G27430, AT5G27460, AT5G27470, AT5G27967, AT5G27990, AT5G28040, AT5G28821, AT5G34829, AT5G36900, AT5G37290, AT5G38212, AT5G38400, AT5G38670, AT5G39640, AT5G39940, AT5G40500, AT5G40510, AT5G40790, AT5G40860, AT5G42120, AT5G42440,
AT5G42570, AT5G43245, AT5G44450, AT5G44540, AT5G45580, AT5G45730, AT5G45990, AT5G47660, AT5G48240, AT5G48760, AT5G48790, AT5G49110, AT5G49138, AT5G49555, AT5G50423, AT5G50970, AT5G51300, AT5G53588, AT5G53590, AT5G54300, AT5G54970, AT5G55565, AT5G55580, AT5G55720, AT5G56570,
AT5G57370, AT5G58030, AT5G58090, AT5G58100, AT5G58480, AT5G58490, AT5G58575, AT5G59105, AT5G60530, AT5G60590, AT5G61495, AT5G61610, AT5G61750, AT5G63550, AT5G64090, AT5G64640, AT5G65170, AT5G65445, AT5G65495, AT5G66390, AT5G66420, AT5G66558, AT5G66562, AT5G66564, AT5G66567,
AT5G66860, ATB BETA, ATB' GAMMA, ATE1, AtIPCS3, ATMAP4K ALPHA1, ATP3, ATPUP13, ATPXG2, ATRER1C1, AtS40-3, ATSMC2, ATXR5, ATXR6, ATZW10, AUR2, B160, BGAL14, BGAL16, BGLU3, BGLU42, BIO1, BIOF, BPM2, BRCC36A,
BSK9, BT5, bZIP16, BZIP25, CAND1, CCD7, CCR3, CHR1, CIB1, CLPP6, CLPS3, CLV1, CNGC16, COBL7, CPD, Cpn60alpha2, CRF7, CRK26, CRK32, CRL, CRR21, CRR3, CRSH, CRY3, CSLD4,
CYP71A19, CYP89A3, DABB1, DCL2, DEAR2, DHS1, DHS2, DIS1, DPA4, EC1.4, EDA9, EIF2, EIF3B-2, EMB1241, emb1473, emb1644, emb1688, EMB2219, emb2386, EMB2423, EMB2730, EMB2771, EMB3120, EMB93, EMP1,
ERF3, EULS3, EXLA2, EXO70H6, EXPA21, EXPB1, EYE, FAH1, FAS2, FBH2, Fes1C, FIP1, FIP2, FLA17, FOLT1, FPF1, FUC95A, G6PD5, GA3OX4, GAUT3, GDAP1, GDU6, GH3.3, GIF3, GLDP2,
GLX1, GLY1, GLY3, GONST2, GPP1, GRP5, GRX480, GSNAP, GSO1, GSTT2, GSTU10, GSTU13, GTG2, HAM1, HAP6, HB26, HISN5B, HIT1, HKL3, HPR3, HSFA3, HSK, IAA5, IQD23, KAC2,
KEA1, KRP2, LACS6, LBD11, LBD22, LBD4, LIL3:1, LOI1, LPA3, LPA66, LPP2, LRS1, LSH3, LSU1, LSU3, LTI78, LYK4, LYK5, MAP1B, MAP2A, MCT2, MEE38, MES16, MFDX2, MGL,
MGT4, MIND, MIR416, MIR420, MKK5, MLO5, MPK20, MRPL11, MTA, MTO1, MYB1, MYB120, MYBC1, NAGK, NAGS2, NAKR3, NCED3, NDF5, NF-YB11, NF-YB2, NF-YC7, NFD1, NFD4, NFXL2, NHX6,
NIMIN-2, NIR1, NOA1, NOL, NPR3, NPSN13, NRPB2, NRPB7, NRPE7, NTRC, NUB1, NUDT2, NUDX26, OASC, OEP37, OFP13, OGG1, ORC1B, ORP1C, PAO5, PAP15, PD1, PDF1.5, PEP, PERK11,
PERK14, PERK6, PEX13, PHB2, PIPK10, PIRL1, PIRL9, PLA2-BETA, PLAT1, POLA3, POM1, POP1, PP2-A1, PPa5, PQL3, PREP2, PRMT10, PRORP2, PRX52, PSAO, PSB27, PSD2, PUB18, PUB24, PWP2,
PYL3, PYL5, QWRF9, RAB7B, RABH1a, RAD52-2, RAD54, RALFL24, RALFL33, RBL3, RH1, RHA3B, RHL41, RLK, RLK902, RLP26, RPD1, RPL3P, RPL4, RPS2, RTNLB13, RUB3, RUP2, SCL28, SD3,
SDG35, SDH7, SDR5, SE, SEH1H, SERPIN1, SGT1B, SIP1, SIRB, SKIP6, SLK1, SNF7.2, SNOR37-2, SNRK2.5, SOB3, SOUL-1, SPPL5, SQS1, SULA, SULTR4;2, SUS2, SVL4, SYN4, TAR1, TBL21,
TDT, TET12, Tic20-I, Tic20-V, TIM, TIM9, TL29, TLP11, TLP2, TMN7, TOC159, TOM3, TOP3A, TPR3, TPR6, TPS02, TRM10, TRS120, TTG1, U1.5, U49.1, U6-26, UBC32, UBP17, UBP7,
UGT76C2, VAB1, VLN2, VPS46.1, WIN1, WRKY24, WRKY47, XF1, XTH8, XXT4, Y14, YLS9, YUC5, ZAT6, ZEU1, ZFP5
